negative regulation of protein-containing complex assembly
Sus scrofa, Gene Ontology annotations

Any process that stops, prevents, or reduces the frequency, rate or extent of protein complex assembly.

Identifier: GO:0031333
Synonyms: down regulation of protein complex assembly; down-regulation of protein complex assembly; downregulation of protein complex assembly
Parent terms: is a regulation of protein-containing complex assembly; is a negative regulation of cellular component organization
Regulates: negatively regulates protein-containing complex assembly
Child terms with annotated genes: negative regulation of RNA polymerase II transcription preinitiation complex assembly (1); negative regulation of protein polymerization (44); negative regulation of protein oligomerization (2); negative regulation of integrin activation (2); negative regulation of SNARE complex assembly (2); negative regulation of non-canonical inflammasome complex assembly (1); negative regulation of NLRP3 inflammasome complex assembly (8); negative regulation of formation of translation preinitiation complex (1); negative regulation of VCP-NPL4-UFD1 AAA ATPase complex assembly (1); negative regulation of Wnt-Frizzled-LRP5/6 complex assembly (1); negative regulation of beta-catenin-TCF complex assembly (2)
Aspect: biological process
Evidence codes: IEA electronic annotation; ISS sequence or structural similarity

Genes annotated directly (2):
- CLU (clusterin): involved in, IEA; ISS (has output BAK complex)
- HSPA5 (heat shock protein family A (Hsp70) member 5): involved in, ISS

Genes annotated directly: involved in, IEA (17):
CDC42 CTNNBIP1 DDX3X EP300 HDAC6 HSF1 IFT54 NOP53 OPRD1 RAF1 RIOK3 SOST SRC SVIP TFIP11 TMC8 ULK1

Further genes annotated to more specific terms (63):
- KANK4 (KN motif and ankyrin repeat domains 4)
- PRRT2 (proline rich transmembrane protein 2)
- SVIL (supervillin)
- ANKRD27 (ankyrin repeat domain 27)
- TREM2 (triggering receptor expressed on myeloid cells 2)
- ADD2 (adducin 2)
- STMN2 (stathmin 2)
- ABHD17A (abhydrolase domain containing 17A, depalmitoylase)
- SCIN (scinderin)
- LMOD1 (leiomodin 1)
- AVIL (advillin)
- SPTBN1 (spectrin beta, non-erythrocytic 1)
- HIP1R (huntingtin interacting protein 1 related)
- JAM3 (junctional adhesion molecule 3)
- TMOD4 (tropomodulin 4)
- HSPA8 (heat shock protein family A (Hsp70) member 8)
- TWF2 (twinfilin actin binding protein 2)
- SOX9 (SRY-box transcription factor 9)
- CAPZA1 (capping actin protein of muscle Z-line subunit alpha 1)
- KANK3 (KN motif and ankyrin repeat domains 3)
- DACT1 (dishevelled binding antagonist of beta catenin 1)
- SLIT2 (slit guidance ligand 2)
- ADD1 (adducin 1)
- TBCD (tubulin folding cofactor D)
- CAPZA3 (capping actin protein of muscle Z-line subunit alpha 3)
- TWF1 (twinfilin actin binding protein 1)
- KANK2 (KN motif and ankyrin repeat domains 2)
- EML2 (EMAP like 2)
- CLIP3 (CAP-Gly domain containing linker protein 3)
- FRMD4B (FERM domain containing 4B)
- GSN (gelsolin)
- DKK1 (dickkopf WNT signaling pathway inhibitor 1)
- SPTBN2 (spectrin beta, non-erythrocytic 2)
- FLII (FLII actin remodeling protein)
- TRIM65 (tripartite motif containing 65)
- SPTB (spectrin beta, erythrocytic)
- ZNFX1 (zinc finger NFX1-type containing 1)
- LMOD2 (leiomodin 2)
- VILL (villin like)
- CAPZB (capping actin protein of muscle Z-line subunit beta)
- SNCA (synuclein alpha)
- VIL1 (villin 1)
- SSH1 (slingshot protein phosphatase 1)
- TUBB4A (tubulin beta 4A class IVa)
- CAPG (capping actin protein, gelsolin like)
- TMOD1 (tropomodulin 1)
- FBXL2 (F-box and leucine rich repeat protein 2)
- HMGB1 (high mobility group box 1)
- CAPZA2 (capping actin protein of muscle Z-line subunit alpha 2)
- JMJD6 (jumonji domain containing 6, arginine demethylase and lysine hydroxylase)
- TMOD2 (tropomodulin 2)
- ARFGEF1 (ADP ribosylation factor guanine nucleotide exchange factor 1)
- KANK1 (KN motif and ankyrin repeat domains 1)
- TMOD3 (tropomodulin 3)
- SSH3 (slingshot protein phosphatase 3)
- SSH2 (slingshot protein phosphatase 2)
- OGT (O-linked N-acetylglucosamine (GlcNAc) transferase)
- EPS8 (EGFR pathway substrate 8, signaling adaptor)
- NLRC3 (NLR family CARD domain containing 3)
- RPL13A (ribosomal protein L13a)
- PTGER4 (prostaglandin E receptor 4)
- ABHD8 (abhydrolase domain containing 8)
- INPP5J (inositol polyphosphate-5-phosphatase J)
